Relations of Homo sapiens MIR17HG in curated interaction databases, through Pathway Commons

MIR17HG interacts with ATF2 (BIND) [PMID 15546613]; CEBPB (BIND) [PMID 16054042]; CEBPG (BIND) [PMID 16054042]; E2F1 (BIND) [PMID 11799067]; E2F4 (BIND) [PMID 11799067, 15525513, 15782160]; HNRNPH1 (BioGRID) [PMID 26760575]; JUN (BIND) [PMID 15546613]; MYC (BIND) [PMID 15944709]; NRF1 (BIND) [PMID 15525513]; POLR2A (BIND) [PMID 15899964]; RBL2 (BIND) [PMID 15525513]; TAF1 (BIND) [PMID 15899964]; TNIP2 (BioGRID) [PMID 27609421].